axis elongation involved in somitogenesis
Mus musculus, Gene Ontology annotations

The developmental growth that results in the elongation of the rostral-caudal axis that contributes to somitogenesis.

Identifier: GO:0090245
Parent terms: is a axis elongation; part of somitogenesis
Child terms with annotated genes: convergent extension involved in somitogenesis (1)
Aspect: biological process
Evidence codes: IGI genetic interaction; IMP mutant phenotype

Genes annotated directly (3):
- Lrp6 (low density lipoprotein receptor-related protein 6): acts upstream of or within, IGI with Wnt3a PMID:11029008
- Med12 (mediator complex subunit 12): acts upstream of or within, IMP PMID:20630950
- Wnt3a (WNT family member 3A): acts upstream of or within, IGI with Lrp6 PMID:11029008

Further genes annotated to more specific terms (1):
Sfrp1
